TG(16:1(9Z)/20:2n6/22:2(13Z,16Z))
Homo sapiens, Harmonizome dataset HMDB Metabolites of Enzymes

Link: http://www.hmdb.ca/metabolites/HMDB48799
Set type: metabolite
Association: protein-metabolite associations by manual literature curation
Measurement: association by literature curation

Genes (34):
- APOA1 (apolipoprotein A1)
- APOA4 (apolipoprotein A4)
- APOA5 (apolipoprotein A5)
- APOB (apolipoprotein B)
- APOC3 (apolipoprotein C3)
- APOE (apolipoprotein E)
- CD36 (CD36 molecule (CD36 blood group))
- CEL (carboxyl ester lipase)
- CES1 (carboxylesterase 1)
- CETP (cholesteryl ester transfer protein)
- CPT1A (carnitine palmitoyltransferase 1A)
- CPT1B (carnitine palmitoyltransferase 1B)
- CPT2 (carnitine palmitoyltransferase 2)
- DGAT1 (diacylglycerol O-acyltransferase 1)
- DGAT2 (diacylglycerol O-acyltransferase 2)
- LIPA (lipase A, lysosomal acid type)
- LIPC (lipase C, hepatic type)
- LIPE (lipase E, hormone sensitive type)
- LIPF (lipase F, gastric type)
- LIPG (lipase G, endothelial type)
- LPL (lipoprotein lipase)
- MGLL (monoglyceride lipase)
- MOGAT1 (monoacylglycerol O-acyltransferase 1)
- MOGAT2 (monoacylglycerol O-acyltransferase 2)
- MOGAT3 (monoacylglycerol O-acyltransferase 3)
- MTTP (microsomal triglyceride transfer protein)
- P4HB (prolyl 4-hydroxylase subunit beta)
- PLB1 (phospholipase B1)
- PNLIP (pancreatic lipase)
- PNLIPRP1 (pancreatic lipase related protein 1)
- PNLIPRP2 (pancreatic lipase related protein 2 (gene/pseudogene))
- PNPLA3 (patatin like domain 3, 1-acylglycerol-3-phosphate O-acyltransferase)
- PNPLA4 (patatin like domain 4, phospholipase and triacylglycerol lipase)
- SLC27A1 (solute carrier family 27 member 1)
